Phenotype: Avascular necrosis of the capital femoral epiphysis
Species: Homo sapiens
Database: Human Phenotype Ontology gene annotations
Description: Avascular necrosis of the proximal epiphysis of the femur occurring in growing children and caused by an interruption of the blood supply to the head of the femur close to the hip joint. The necrosis is characteristically associated with flattening of the femoral head, for which reason the term coxa plana has been used to refer to this feature in the medical literature.
Identifier: HP:0005743
Synonyms: Osteochondrosis of the femoral head; Osteonecrosis of the femoral head; Perthes-like femoral head changes
Parent terms: is a Abnormality of the epiphysis of the femoral head; is a Juvenile aseptic necrosis

Genes with this phenotype in their diseases (28):
- ATP7A (ATPase copper transporting alpha): Occipital horn syndrome (ORPHA:198, occasional)
- COL1A1 (collagen type I alpha 1 chain): Arthrochalasia Ehlers-Danlos syndrome (ORPHA:1899, very frequent)
- COL1A2 (collagen type I alpha 2 chain): Arthrochalasia Ehlers-Danlos syndrome (ORPHA:1899, very frequent)
- COL2A1 (collagen type II alpha 1 chain): Spondylometaphyseal dysplasia, 'corner fracture' type (ORPHA:93315, very rare); avascular necrosis of femoral head, primary, 1 (OMIM:608805, 11/11); Legg-Calve-Perthes disease (OMIM:150600)
- COMP (cartilage oligomeric matrix protein): multiple epiphyseal dysplasia type 1 (OMIM:132400); Multiple epiphyseal dysplasia type 1 (ORPHA:93308, very rare)
- CREBBP (CREB binding lysine acetyltransferase): Rubinstein-Taybi syndrome due to CREBBP mutations (ORPHA:353277, occasional); Rubinstein-Taybi syndrome due to 16p13.3 microdeletion (ORPHA:353281, occasional)
- DVL1 (dishevelled segment polarity protein 1): Autosomal dominant Robinow syndrome (ORPHA:3107, occasional)
- DVL3 (dishevelled segment polarity protein 3): Autosomal dominant Robinow syndrome (ORPHA:3107, occasional)
- EP300 (EP300 lysine acetyltransferase): Rubinstein-Taybi syndrome due to EP300 haploinsufficiency (ORPHA:353284, occasional)
- EXT1 (exostosin glycosyltransferase 1): Trichorhinophalangeal syndrome type 2 (ORPHA:502, occasional)
- FN1 (fibronectin 1): Spondylometaphyseal dysplasia, 'corner fracture' type (ORPHA:93315, very rare)
- FZD2 (frizzled class receptor 2): Autosomal dominant Robinow syndrome (ORPHA:3107, occasional)
- MATN3 (matrilin 3): Multiple epiphyseal dysplasia type 5 (ORPHA:93311, occasional)
- NEK9 (NIMA related kinase 9): ARTHROGRYPOSIS, PERTHES DISEASE, AND UPWARD GAZE PALSY (OMIM:614262, 3/3)
- RAB3GAP2 (RAB3 GTPase activating non-catalytic protein subunit 2): Martsolf syndrome 1 (OMIM:212720, 2/2)
- RAD21 (RAD21 cohesin complex component): Trichorhinophalangeal syndrome type 2 (ORPHA:502, occasional)
- SIL1 (SIL1 nucleotide exchange factor): Marinesco-Sjögren syndrome (ORPHA:559, frequent)
- SKIC3 (SKI3 subunit of superkiller complex): trichohepatoenteric syndrome 1 (OMIM:222470, 1/12)
- SLC2A10 (solute carrier family 2 member 10): Arterial tortuosity syndrome (ORPHA:3342, occasional)
- SRCAP (Snf2 related CREBBP activator protein): Floating-Harbor syndrome (ORPHA:2044, occasional)
- TINF2 (TERF1 interacting nuclear factor 2): dyskeratosis congenita, autosomal dominant 3 (OMIM:613990, 2/12)
- TONSL (tonsoku like, DNA repair protein): SPONASTRIME dysplasia (ORPHA:93357, occasional)
- TREX1 (three prime repair exonuclease 1): Retinal vasculopathy with cerebral leukoencephalopathy and systemic manifestations (ORPHA:247691, very rare)
- TRPS1 (transcriptional repressor GATA binding 1): Trichorhinophalangeal syndrome type 2 (ORPHA:502, occasional); trichorhinophalangeal syndrome type I (OMIM:190350); trichorhinophalangeal syndrome, type III (OMIM:190351); 1 more
- TRPV4 (transient receptor potential cation channel subfamily V member 4): Femur Head Necrosis (OMIM:617383, 4/4)
- UFSP2 (UFM1 specific peptidase 2): hip dysplasia, Beukes type (OMIM:142669)
- UNC45A (unc-45 myosin chaperone A): osteootohepatoenteric syndrome (OMIM:619377, 1/4)
- WNT5A (Wnt family member 5A): Autosomal dominant Robinow syndrome (ORPHA:3107, occasional)
